Pathway Commons Protein-Protein Interactions
Organism: Homo sapiens
Source: Harmonizome
Protein-protein interactions from low-throughput or high-throughput studies aggregated by Pathway Commons from the following databases: Reactome, NCI Pathways, PhosphoSite, HumanCyc, HPRD, PANTHER, DIP, BioGRID, IntAct, BIND, Transfac, MiRTarBase, Drugbank, Recon X, Comparative Toxicogenomics Database, and KEGG

TOPBP1, USF1 (TCFL5; transcription factor-like 5 (basic helix-loop-helix).  (NCBI Entrez Gene Database, 10732))
HNF4A, NRF1, ONECUT1, PCYT2 (KDM8; lysine (K)-specific demethylase 8. This gene likely encodes a histone lysine demethylase. Studies of a similar protein in mouse indicate a potential role for this protein as a tumor suppressor. Alternatively spliced transcript variants have been described.[provided by RefSeq, Feb 2009] (NCBI Entrez Gene Database, 79831))
EGFR, GRK5, NEDD8, SUMO1, UBC (TOR4A; torsin family 4, member A.  (NCBI Entrez Gene Database, 54863))
C12orf57, KYNU, LACTB2, NIF3L1, NHERF1 (PALM2; paralemmin 2.  (NCBI Entrez Gene Database, 114299))
ETS1, KDM5B, UBC (PCNX; pecanex homolog (Drosophila).  (NCBI Entrez Gene Database, 22990))
PPP1CA, UBC (TMEM132D; transmembrane protein 132D.  (NCBI Entrez Gene Database, 121256))
APP (MOBP; myelin-associated oligodendrocyte basic protein.  (NCBI Entrez Gene Database, 4336))
CREB3, UBC (TMEM100; transmembrane protein 100.  (NCBI Entrez Gene Database, 55273))
IFT25, NRF1, PRDX5, TAF1 (IFT27; intraflagellar transport 27. This gene encodes a GTP-binding protein that is a core component of the intraflagellar transport complex B. Characterization of the similar Chlamydomonas protein indicates a function in cell cycle control. Alternative splicing of this gene results in multiple transcript variants. [provided by RefSeq, Jan 2012] (NCBI Entrez Gene Database, 11020))
PARVG, UBC, WFDC1 (ZNF677; zinc finger protein 677.  (NCBI Entrez Gene Database, 342926))
APP, EP300, IL6ST, LIFR, TAF7 (CTF1; cardiotrophin 1. The protein encoded by this gene is a secreted cytokine that induces cardiac myocyte hypertrophy in vitro. It has been shown to bind and activate the ILST/gp130 receoptor. Two transcript variants encoding different isoforms have been found for this gene. [provided by RefSeq, Dec 2008] (NCBI Entrez Gene Database, 1489))
NRF1 (ZNF583; zinc finger protein 583.  (NCBI Entrez Gene Database, 147949))
NRF1 (GPRIN1; G protein regulated inducer of neurite outgrowth 1.  (NCBI Entrez Gene Database, 114787))
UBC (DTWD2; DTW domain containing 2.  (NCBI Entrez Gene Database, 285605))
APP, NMI, UBC (HDDC3; HD domain containing 3.  (NCBI Entrez Gene Database, 374659))
NRF1, UBC (FAM206A; family with sequence similarity 206, member A.  (NCBI Entrez Gene Database, 54942))
HNF1A, KHDRBS1 (MIA2; melanoma inhibitory activity 2.  (NCBI Entrez Gene Database, 117153))
PLN (LDLRAD1; low density lipoprotein receptor class A domain containing 1.  (NCBI Entrez Gene Database, 388633))
MDFI (ZNF707; zinc finger protein 707.  (NCBI Entrez Gene Database, 286075))
GHRL (MBOAT4; membrane bound O-acyltransferase domain containing 4.  (NCBI Entrez Gene Database, 619373))
APP, ELAVL1, UBC (TMEM97; transmembrane protein 97. TMEM97 is a conserved integral membrane protein that plays a role in controlling cellular cholesterol levels (Bartz et al., 2009 [PubMed 19583955]).[supplied by OMIM, Aug 2009] (NCBI Entrez Gene Database, 27346))
UBC (ZNF347; zinc finger protein 347.  (NCBI Entrez Gene Database, 84671))
HSPG2 (VWA1; von Willebrand factor A domain containing 1. VWA1 belongs to the von Willebrand factor (VWF; MIM 613160) A (VWFA) domain superfamily of extracellular matrix proteins and appears to play a role in cartilage structure and function (Fitzgerald et al., 2002 [PubMed 12062410]).[supplied by OMIM, Nov 2010] (NCBI Entrez Gene Database, 64856))
UBC (MTX3; metaxin 3.  (NCBI Entrez Gene Database, 345778))
ELAVL1, NRF1 (TUSC1; tumor suppressor candidate 1. This gene is located within the region of chromosome 9p that harbors tumor suppressor genes critical in carcinogenesis. It is an intronless gene which is downregulated in non-small-cell lung cancer and small-cell lung cancer cell lines, suggesting that it may play a role in lung tumorigenesis. [provided by RefSeq, Jul 2008] (NCBI Entrez Gene Database, 286319))
HNF4A, RNF2 (ZNF614; zinc finger protein 614.  (NCBI Entrez Gene Database, 80110))
UBC (SBSN; suprabasin.  (NCBI Entrez Gene Database, 374897))
UBC, UBD (ZNF709; zinc finger protein 709.  (NCBI Entrez Gene Database, 163051))
AGPAT2, COPS5, CSNK2B, PPP1CA, SIRT7, UBC (PHRF1; PHD and ring finger domains 1.  (NCBI Entrez Gene Database, 57661))
ELAVL1, UBC (FAM76A; family with sequence similarity 76, member A.  (NCBI Entrez Gene Database, 199870))
